Set: Effects of nitric oxide
Species: Homo sapiens
Database: Harmonizome dataset WikiPathways Pathways 2024
Link: https://www.wikipathways.org/pathways/WP1995.html
Set type: pathway
Association: protein-pathway associations from curated pathways
Measurement: association by literature curation

Genes (8):
- AOX1 (aldehyde oxidase 1)
- HBA1 (hemoglobin subunit alpha 1)
- MB (myoglobin)
- MT-CO1 (mitochondrially encoded cytochrome c oxidase I)
- NOS1 (nitric oxide synthase 1)
- NOS2 (nitric oxide synthase 2)
- NOS3 (nitric oxide synthase 3)
- XDH (xanthine dehydrogenase)
